GO term: unidimensional cell growth
Species: Candida tropicalis MYA-3404
Database: Gene Ontology annotations
Description: The process in which a cell irreversibly increases in size in one [spatial] dimension or along one axis, resulting in the morphogenesis of the cell.
Identifier: GO:0009826
Synonyms: cell growth along one axis; cell growth in one dimension; cell morphogenesis by unidimensional growth; polar cell growth; polarized cell growth
Parent terms: is a cell morphogenesis; is a cell growth; is a developmental growth involved in morphogenesis
Aspect: biological process
Evidence codes: IEA electronic annotation

Genes annotated directly: acts upstream of or within, IEA (4):
LAG1, LAC1, ARL1, PAN1
